Cough
Homo sapiens, Enrichr library PheWeb 2019

Set type: genes mapped to variants associated with a trait
Resource: http://pheweb.sph.umich.edu/

Genes (20):
- AC007461.1
- BNC2 (basonuclin zinc finger protein 2)
- DYDC1 (DPY30 domain containing 1)
- DYDC2 (DPY30 domain containing 2)
- GRIA4 (glutamate ionotropic receptor AMPA type subunit 4)
- MAT1A (methionine adenosyltransferase 1A)
- MFHAS1 (multifunctional ROCO family signaling regulator 1)
- NAV1 (neuron navigator 1)
- NELL1 (neural EGFL like 1)
- NEURL1 (neuralized E3 ubiquitin protein ligase 1)
- PGCKA1 (PDCD10 and GCKIII kinases associated 1)
- PLEKHH2 (pleckstrin homology, MyTH4 and FERM domain containing H2)
- PRL (prolactin)
- RNF144A (ring finger protein 144A)
- RP11-553A10.1
- SLC35B4 (solute carrier family 35 member B4)
- SLC7A5 (solute carrier family 7 member 5)
- ST6GAL2 (ST6 beta-galactoside alpha-2,6-sialyltransferase 2)
- TRAV38-2DV8 (T cell receptor alpha variable 38-2/delta variable 8)
- USP43 (ubiquitin specific peptidase 43)
